GO term: glucose metabolic process
Species: Candida tropicalis MYA-3404
Database: Gene Ontology annotations
Description: The chemical reactions and pathways involving glucose, the aldohexose gluco-hexose. D-glucose is dextrorotatory and is sometimes known as dextrose; it is an important source of energy for living organisms and is found free as well as combined in homo- and hetero-oligosaccharides and polysaccharides.
Identifier: GO:0006006
Synonyms: cellular glucose metabolic process; glucose metabolism
Parent terms: is a hexose metabolic process
Child terms with annotated genes: gluconeogenesis (4)
Aspect: biological process
Evidence codes: IEA electronic annotation

Genes annotated directly (3):
- TDH3 (glyceraldehyde-3-phosphate dehydrogenase (phosphorylating)): acts upstream of or within, IEA
- RGT1 (Rgt1p): acts upstream of or within, IEA
- ZWF1 (glucose-6-phosphate dehydrogenase): acts upstream of or within, IEA

Further genes annotated to more specific terms (4):
PGI1, PYC2, FBP1, PCK1
